# MCTP1

Organism: Homo sapiens
Source: miEAA, miRTarBase mature

microRNAs (15):
hsa-miR-4755-5p hsa-miR-6505-5p hsa-miR-510-3p hsa-miR-642a-5p hsa-miR-211-5p hsa-miR-4667-3p hsa-miR-128-3p hsa-miR-1470 hsa-miR-4287 hsa-miR-4685-3p hsa-miR-5006-3p hsa-miR-203a-3p hsa-miR-6832-3p hsa-miR-4446-5p hsa-miR-204-5p
